Organism: Candida parapsilosis CDC317
Source: Gene Ontology annotations
Aspect: biological process
Evidence codes: IEA electronic annotation

Genes annotated directly (1):
- ASC1 (40S ribosomal protein RACK1): acts upstream of or within, IEA

Further genes annotated to more specific terms (5):
DED1, GCN1, GCN2, HOG1, TOR1

GO term: regulation of cytoplasmic translation
Any process that modulates the frequency, rate or extent of cytoplasmic translation.
Identifier: GO:2000765
Parent terms: is a regulation of translation
Regulates: regulates cytoplasmic translation
Child terms with annotated genes: regulation of cytoplasmic translational initiation (4); regulation of cytoplasmic translation in response to stress (3); positive regulation of cytoplasmic translation (1)
